# CD4 T cell receptor signaling-NFkB cascade

Organism: Homo sapiens
Source: INOH, ConsensusPathDB

Genes (99):
AKT1 AKT2 AKT3 BCL10 CARD11 CD247 CD28 CD3D CD3E CD3G CD4 CD80 CD86 CHUK FYN HLA-DPA1 HLA-DPB1 HLA-DQA1 HLA-DQA2 HLA-DQB1 HLA-DQB2 HLA-DRA HLA-DRB1 HLA-DRB3 HLA-DRB4
IKBKB IKBKG ITK ITPR1 ITPR3 LAT LCK MALT1 MAP3K7 NFKB1 NFKBIA NFKBIB NFKBIE PDPK1 PEDS1 PEDS1-UBE2V1 PIK3CA PIK3CB PIK3CD PIK3R1 PIK3R2 PLCG1 PLCG2 PSMA1 PSMA2
PSMA3 PSMA4 PSMA5 PSMA6 PSMA7 PSMB1 PSMB10 PSMB2 PSMB3 PSMB4 PSMB5 PSMB6 PSMB7 PSMB8 PSMB9 PSMC1 PSMC2 PSMC3 PSMC4 PSMC5 PSMD1 PSMD10 PSMD11 PSMD12 PSMD13
PSMD2 PSMD3 PSMD4 PSMD5 PSMD6 PSMD7 PSMD8 PSMD9 RASGRP1 RELA TAB1 TAB2 TAB3 TRAC TRAF6 TRAV19 TRAV29DV5 TRAV8-4 TRBC1 TRBV12-3 TRBV7-9 UBE2N UBE2V1 ZAP70
